Organism: Homo sapiens
Source: Harmonizome dataset HPO Gene-Disease Associations
Set type: phenotype
Association: gene-phenotype associations by mapping disease genes to disease phenotypes
Measurement: association by data aggregation

Genes (115):
- TACO1 (translational activator of cytochrome c oxidase I)
- LCAT (lecithin-cholesterol acyltransferase)
- ADAMTS13 (ADAM metallopeptidase with thrombospondin type 1 motif 13)
- RFC2 (replication factor C subunit 2)
- CLCN5 (Cl-/H+ antiporter 5)
- SLC37A4 (solute carrier family 37 member 4)
- SMARCAL1 (SNF2 related chromatin remodeling annealing helicase 1)
- LMNB2 (lamin B2)
- MEFV (MEFV innate immunity regulator, pyrin)
- MT-CO2 (mitochondrially encoded cytochrome c oxidase II)
- WT1 (WT1 transcription factor)
- GTF2I (general transcription factor IIi)
- MYH9 (myosin heavy chain 9)
- SDHB (succinate dehydrogenase complex iron sulfur subunit B)
- FGA (fibrinogen alpha chain)
- COX20 (cytochrome c oxidase assembly factor COX20)
- PTPN22 (protein tyrosine phosphatase non-receptor type 22)
- LIMK1 (LIM domain kinase 1)
- LYZ (lysozyme)
- NPHS2 (NPHS2 stomatin family member, podocin)
- COQ8B (coenzyme Q8B)
- COL4A5 (collagen type IV alpha 5 chain)
- TRPC6 (transient receptor potential cation channel subfamily C member 6)
- ELN (elastin)
- PEX1 (peroxisomal biogenesis factor 1)
- CTNS (cystinosin, lysosomal cystine transporter)
- KCNE5 (potassium voltage-gated channel subfamily E regulatory subunit 5)
- FASTKD2 (FASTK mitochondrial RNA regulator 2)
- APOA1 (apolipoprotein A1)
- DNASE1L3 (deoxyribonuclease 1L3)
- BAZ1B (bromodomain adjacent to zinc finger domain 1B)
- LRP2 (LDL receptor related protein 2)
- ERCC6 (ERCC excision repair 6, chromatin remodeling factor)
- MT-ND5 (mitochondrially encoded NADH dehydrogenase 5)
- HMOX1 (heme oxygenase 1)
- SNAP29 (synaptosome associated protein 29)
- FAN1 (FANCD2 and FANCI associated nuclease 1)
- RAB40AL (RAB40A like)
- MMACHC (metabolism of cobalamin associated C)
- SCARB2 (scavenger receptor class B member 2)
- TBL2 (transducin beta like 2)
- LPIN2 (lipin 2)
- COX6B1 (cytochrome c oxidase subunit 6B1)
- AMN (amnion associated transmembrane protein)
- EHHADH (enoyl-CoA hydratase and 3-hydroxyacyl CoA dehydrogenase)
- MT-TE (mitochondrially encoded tRNA glutamic acid)
- MT-ND1 (mitochondrially encoded NADH dehydrogenase 1)
- LAMB2 (laminin subunit beta 2)
- WDR19 (WD repeat domain 19)
- SARS2 (seryl-tRNA synthetase 2, mitochondrial)
- GTF2IRD1 (GTF2I repeat domain containing 1)
- MAFB (MAF bZIP transcription factor B)
- PRODH (proline dehydrogenase 1)
- PAX2 (paired box 2)
- PMM2 (phosphomannomutase 2)
- INSR (insulin receptor)
- MT-ND4 (mitochondrially encoded NADH dehydrogenase 4)
- SDHD (succinate dehydrogenase complex subunit D)
- GBA1 (glucosylceramidase beta 1)
- INF2 (inverted formin 2)
- HNF1B (HNF1 homeobox B)
- LMX1B (LIM homeobox transcription factor 1 beta)
- COA5 (cytochrome c oxidase assembly factor 5)
- FOXC2 (forkhead box C2)
- MT-TL1 (mitochondrially encoded tRNA leucine 1 (UUA/G))
- APOE (apolipoprotein E)
- PTPRO (protein tyrosine phosphatase receptor type O)
- GLA (galactosidase alpha)
- COL4A4 (collagen type IV alpha 4 chain)
- CLIP2 (CAP-Gly domain containing linker protein 2)
- CTLA4 (cytotoxic T-lymphocyte associated protein 4)
- COX10 (cytochrome c oxidase assembly factor heme A:farnesyltransferase COX10)
- MYO1E (myosin IE)
- ACSL4 (acyl-CoA synthetase long chain family member 4)
- ATP7B (ATPase copper transporting beta)
- PDSS2 (decaprenyl diphosphate synthase subunit 2)
- MT-TH (mitochondrially encoded tRNA histidine)
- COX14 (cytochrome c oxidase assembly factor COX14)
- ARHGDIA (Rho GDP dissociation inhibitor alpha)
- MT-TW (mitochondrially encoded tRNA tryptophan)
- PSTPIP1 (proline-serine-threonine phosphatase interacting protein 1)
- MT-TS1 (mitochondrially encoded tRNA serine 1 (UCN))
- PRTN3 (proteinase 3)
- COQ6 (coenzyme Q6, monooxygenase)
- MT-CO1 (mitochondrially encoded cytochrome c oxidase I)
- MT-CO3 (mitochondrially encoded cytochrome c oxidase III)
- ERCC8 (ERCC excision repair 8, CSA ubiquitin ligase complex subunit)
- MT-TF (mitochondrially encoded tRNA phenylalanine)
- CUBN (cubilin)
- PLCE1 (phospholipase C epsilon 1)
- FN1 (fibronectin 1)
- SLITRK6 (SLIT and NTRK like family member 6)
- CD2AP (CD2 associated protein)
- ITGA8 (integrin subunit alpha 8)
- NIPBL (NIPBL cohesin loading factor)
- RET (ret proto-oncogene)
- COL4A3 (collagen type IV alpha 3 chain)
- NEU1 (neuraminidase 1)
- MT-ND6 (mitochondrially encoded NADH dehydrogenase 6)
- KIF1B (kinesin family member 1B)
- TREX1 (three prime repair exonuclease 1)
- MT-TS2 (mitochondrially encoded tRNA serine 2 (AGU/C))
- VHL (von Hippel-Lindau tumor suppressor)
- OCRL (OCRL inositol polyphosphate-5-phosphatase)
- PET100 (PET100 cytochrome c oxidase chaperone)
- MT-TK (mitochondrially encoded tRNA lysine)
- MT-TQ (mitochondrially encoded tRNA glutamine)
- G6PC1 (glucose-6-phosphatase catalytic subunit 1)
- GATA3 (GATA binding protein 3)
- OFD1 (OFD1 centriole and centriolar satellite protein)
- ACTN4 (actinin alpha 4)
- HLA-DPB1 (major histocompatibility complex, class II, DP beta 1)
- AMMECR1 (AMMECR nuclear protein 1)
- DGKE (diacylglycerol kinase epsilon)
- NPHS1 (NPHS1 adhesion molecule, nephrin)

Set: proteinuria
Link: http://compbio.charite.de/hpoweb/showterm?id=HP:0000093
